Gene set: Autosomal recessive spinocerebellar ataxia-blindness-deafness syndrome ORPHA:95433
Species: Homo sapiens
Database: Enrichr library Orphanet Augmented 2021
Set type: genes associated with a disease
Resource: http://www.orphadata.org/

Genes (101):
- ABHD8 (abhydrolase domain containing 8)
- ACAP3 (ArfGAP with coiled-coil, ankyrin repeat and PH domains 3)
- ACBD4 (acyl-CoA binding domain containing 4)
- ANAPC2 (anaphase promoting complex subunit 2)
- AP2A1 (adaptor related protein complex 2 subunit alpha 1)
- ARHGEF18 (Rho/Rac guanine nucleotide exchange factor 18)
- ATP13A1 (ATPase 13A1)
- B3GAT3 (beta-1,3-glucuronyltransferase 3)
- BAG6 (BAG cochaperone 6)
- BTBD2 (BTB domain containing 2)
- CCDC61 (coiled-coil domain containing 61)
- CLCN7 (Cl-/H+ antiporter 7)
- CPSF1 (cleavage and polyadenylation specific factor 1)
- CTBP1 (C-terminal binding protein 1)
- CUL7 (cullin 7)
- CUL9 (cullin 9)
- DGKQ (diacylglycerol kinase theta)
- E4F1 (E4F transcription factor 1)
- EDC4 (enhancer of mRNA decapping 4)
- EML3 (EMAP like 3)
- ENGASE (endo-beta-N-acetylglucosaminidase)
- ENKD1 (enkurin domain containing 1)
- FAAP100 (FA core complex associated protein 100)
- FASTK (Fas activated serine/threonine kinase)
- FZR1 (fizzy and cell division cycle 20 related 1)
- GLI4 (GLI family zinc finger 4)
- IDUA (alpha-L-iduronidase)
- INO80E (INO80 complex subunit E)
- INTS1 (integrator complex subunit 1)
- IPO13 (importin 13)
- IRF2BP1 (interferon regulatory factor 2 binding protein 1)
- KAT2A (lysine acetyltransferase 2A)
- KIFC2 (kinesin family member C2)
- LEMD2 (LEM domain nuclear envelope protein 2)
- LMF2 (lipase maturation factor 2)
- LRRC14 (leucine rich repeat containing 14)
- LRRC45 (leucine rich repeat containing 45)
- LRSAM1 (leucine rich repeat and sterile alpha motif containing 1)
- LZTR1 (leucine zipper like post translational regulator 1)
- MAN1B1 (mannosidase alpha class 1B member 1)
- MIB2 (MIB E3 ubiquitin protein ligase 2)
- MOGS (mannosyl-oligosaccharide glucosidase)
- MUS81 (MUS81 structure-specific endonuclease subunit)
- NDUFV1 (NADH:ubiquinone oxidoreductase core subunit V1)
- NELFB (negative elongation factor complex member B)
- NEURL4 (neuralized E3 ubiquitin protein ligase 4)
- PCED1A (PC-esterase domain containing 1A)
- PCYT2 (phosphate cytidylyltransferase 2, ethanolamine)
- PEX6 (peroxisomal biogenesis factor 6)
- PIGQ (phosphatidylinositol glycan anchor biosynthesis class Q)
- PNPLA6 (patatin like domain 6, lysophospholipase)
- POLRMT (RNA polymerase mitochondrial)
- PPP1R12C (protein phosphatase 1 regulatory subunit 12C)
- PPP6R2 (protein phosphatase 6 regulatory subunit 2)
- PRKCSH (PRKCSH beta subunit of glucosidase II)
- PTOV1 (PTOV1 extended AT-hook containing adaptor protein)
- RAB40C (RAB40C, member RAS oncogene family)
- REPIN1 (replication initiator 1)
- REXO1 (RNA exonuclease 1 homolog)
- RFNG (RFNG O-fucosylpeptide 3-beta-N-acetylglucosaminyltransferase)
- RING1 (ring finger protein 1)
- RNF123 (ring finger protein 123)
- RNF31 (ring finger protein 31)
- RPS6KA4 (ribosomal protein S6 kinase A4)
- RUSF1 (RUS family member 1)
- RXRB (retinoid X receptor beta)
- SBF1 (SET binding factor 1)
- SCAP (SREBF chaperone)
- SCRIB (scribble planar cell polarity protein)
- SCRN2 (secernin 2)
- SELENOO (selenoprotein O)
- SGSM3 (small G protein signaling modulator 3)
- SH2B1 (SH2B adaptor protein 1)
- SH3GLB2 (SH3 domain containing GRB2 like, endophilin B2)
- SKIC2 (SKI2 subunit of superkiller complex)
- SLC38A10 (solute carrier family 38 member 10)
- SNRNP70 (small nuclear ribonucleoprotein U1 subunit 70)
- SPPL2B (signal peptide peptidase like 2B)
- SSBP4 (single stranded DNA binding protein 4)
- TAB1 (TGF-beta activated kinase 1 (MAP3K7) binding protein 1)
- TAF6L (TATA-box binding protein associated factor 6 like)
- TELO2 (telomere maintenance 2)
- TLE5 (TLE family member 5, transcriptional modulator)
- TMEM129 (transmembrane protein 129, E3 ubiquitin ligase)
- TMEM259 (transmembrane protein 259)
- TMEM94 (transmembrane protein 94)
- TP53I13 (tumor protein p53 inducible protein 13)
- TUBGCP6 (tubulin gamma complex component 6)
- UPF1 (UPF1 RNA helicase and ATPase)
- USP19 (ubiquitin specific peptidase 19)
- USP20 (ubiquitin specific peptidase 20)
- VPS51 (VPS51 subunit of GARP complex)
- WDR24 (WD repeat domain 24)
- WDTC1 (WD and tetratricopeptide repeats 1)
- ZBTB22 (zinc finger and BTB domain containing 22)
- ZDHHC8 (zDHHC palmitoyltransferase 8)
- ZFTRAF1 (zinc finger TRAF-type and ring finger containing 1)
- ZNF446 (zinc finger protein 446)
- ZNF513 (zinc finger protein 513)
- ZNF692 (zinc finger protein 692)
- ZNF862 (zinc finger protein 862)
